dysgerminoma of ovary
Homo sapiens, Harmonizome dataset DISEASES Text-mining Gene-Disease Association Evidence Scores

A dysgerminoma that is located_in the ovary. (Human Disease Ontology, DOID_5511)

Set type: disease
Association: gene-disease associations from automated text-mining of biomedical literature
Measurement: association by text-mining

Genes (17):
- LNPEP (leucyl and cystinyl aminopeptidase)
- PTHLH (parathyroid hormone like hormone)
- AFP (alpha fetoprotein)
- ENO2 (enolase 2)
- INHA (inhibin subunit alpha)
- ALPP (alkaline phosphatase, placental)
- BRCA1 (BRCA1 DNA repair associated)
- ALPG (alkaline phosphatase, germ cell)
- ALPL (alkaline phosphatase, biomineralization associated)
- DICER1 (dicer 1, ribonuclease III)
- PGR (progesterone receptor)
- ANXA2 (annexin A2)
- WT1 (WT1 transcription factor)
- BRCA2 (BRCA2 DNA repair associated)
- FGFR2 (fibroblast growth factor receptor 2)
- GFAP (glial fibrillary acidic protein)
- ESR1 (estrogen receptor 1)
